Organism: Arabidopsis thaliana
Source: Gene Ontology annotations
Aspect: molecular function
Evidence codes: IEA electronic annotation

Genes annotated directly (1):
- PDR2 (phosphate deficiency response 2): enables, IEA

Further genes annotated to more specific terms (35):
- ACA1
- ACA10 (autoinhibited Ca(2+)-ATPase 10)
- ACA11 (autoinhibited Ca2+-ATPase 11)
- ACA2
- ACA4
- ACA7
- ACA8
- ACA9 (autoinhibited Ca(2+)-ATPase 9)
- AHA10 (autoinhibited H[+]-ATPase isoform 10)
- AT3G22910 (ATPase E1-E2 type family protein / haloacid dehalogenase-like hydrolase family protein)
- AT3G63380 (ATPase E1-E2 type family protein / haloacid dehalogenase-like hydrolase family protein)
- AT4G11730 (Cation transporter/ E1-E2 ATPase family protein)
- AT5G36290 (Uncharacterized protein family (UPF0016))
- AT5G53010 (calcium-transporting ATPase)
- ECA1 (ER-type Ca2+-ATPase 1)
- ECA2 (ER-type Ca2+-ATPase 2)
- ECA3 (endoplasmic reticulum-type calcium-transporting ATPase 3)
- ECA4 (endomembrane-type CA-ATPase 4)
- HA1 (H[+]-ATPase 1)
- HA11 (H[+]-ATPase 11)
- HA2 (H[+]-ATPase 2)
- HA3 (H[+]-ATPase 3)
- HA4 (H[+]-ATPase 4)
- HA5 (plasma membrane H+-ATPase)
- HA6 (H[+]-ATPase 6)
- HA7 (H[+]-ATPase 7)
- HA8 (H[+]-ATPase 8)
- HA9 (H[+]-ATPase 9)
- HMA1 (heavy metal atpase 1)
- HMA2 (heavy metal atpase 2)
- HMA4 (heavy metal atpase 4)
- HMA5 (heavy metal atpase 5)
- PAA1
- PAA2
- RAN1 (copper-exporting ATPase / responsive-to-antagonist 1 / copper-transporting ATPase (RAN1))

GO term: P-type transmembrane transporter activity
Primary active transporter that auto-phosphorylates (hence P) at a key conserved aspartate residue, generating a conformational change that allows transport of the substrate. Hydrolysis of the phosphorylated Asp residue, catalyzed by the actuator (A) domain, results in another state with occluded substrates. Upon dissociation of Mg2+ and Pi, the enzyme reverts to the initial state, in which the counter-transported substrate is released into the cytosol.
Identifier: GO:0140358
Synonyms: E1-E2 ATPase; P-type ATPase
Parent terms: is a ATPase-coupled transmembrane transporter activity
Child terms with annotated genes: P-type ion transporter activity (35)
